# [125I]TYR10-CST14

Organism: Homo sapiens
Source: DGIdb

Targets (5):
- SSTR3 (somatostatin receptor 3): agonist; GuideToPharmacology
- SSTR1 (somatostatin receptor 1): agonist; GuideToPharmacology
- SSTR4 (somatostatin receptor 4): agonist; GuideToPharmacology
- SSTR5 (somatostatin receptor 5): agonist; GuideToPharmacology
- SSTR2 (somatostatin receptor 2): agonist; GuideToPharmacology
